Set: PMC8646083-mmc10.xlsx-up-Table S9 The Up-Regulated mRNAs Were Analyzed By GSE104267
Species: Homo sapiens
Database: Enrichr library Rummagene signatures
Study: PMC8646083, GSE104267
Set type: gene sets mined from supplementary tables of open-access papers
Resource: https://rummagene.com/

Labelled up (766):
VSIG4, STRCP1, CRIP1, ODF2L, WARS1, VAMP5, ZNF347, MELTF, NIPSNAP3A, SERPINB1, H1-2, PARVB, SLC1A5, KATNA1, TVP23C-CDRT4, SIAE, ICOSLG, SGMS2, SHROOM4, FCHSD1, ATL3, CXCL9, RRBP1, JAK2, CPSF4L,
SLC43A3, YDJC, MRPL44, CD40, EMP1, PLD1, SH2D4A, GSAP, GBP1, FRK, IL6, FOXJ3, OR1D5, A4GALT, ZFP36, GNG11, KRTAP4-7, BCL2A1, MAGEA4, H2BC11, KYNU, PLCH2, AKR1D1, CYB5R2, LIN7A,
MAGEA9B, TMEM140, DPYD, CFLAR, DNAJA1, SYDE1, WIPF1, PDGFRL, PECAM1, CPQ, MICOS10, ALOX5, XAF1, RIPK3, IFITM2, BCAT1, GSTO1, LILRB1, RCSD1, CFH, CLIC1, AIF1, FGF16, ELK3, IFRD1,
CASP1, FSCN1, PLAAT5, CNN2, ACOT8, NIPSNAP3B, DENND3, ZIC5, AQP5, VMP1, CEACAM7, ARHGEF37, ASL, FIGN, TRIM56, GSN, TEAD4, HDGFL1, MCAM, TLR2, MITF, CLIC4, CTSV, TMEM59, STRC,
LEPR, KLHL6, LILRA3, TIMP1, TRPV2, CAST, OLR1, TVP23C, CRYZ, HDAC10, SLC25A43, IL10RA, PSG9, GALNT6, FKBP5, ZNRF2, FCER1G, SHISA5, CA2, CYP27A1, REX1BD, KLF6, TEK, C1QB, SLC6A6,
PTGDR, MT1X, WIPI1, U2AF1L4, NTAN1, TRADD, ID1, OR8K3, TRIM38, LRRC32, ROR1, ESR1, FABP5P3, SKAP2, TNFRSF1B, DOCK2, NFKBIZ, FMNL1, OSBPL9, FOXP2, KIF26B, PELO, TOM1L1, SLC7A7, CDK18,
GPR18, PDE1C, PSRC1, FZD5, ACADL, CD80, OR7A10, PSG1, LGALS9C, ANKRD37, CD72, RBP1, KRTAP1-4, SLC11A1, SLURP1, CCER1, ITGB2, STX11, MRPL22, SPR, AGPAT2, RCAN1, SQOR, DUSP23, SP140L,
BATF3, STC1, SERPINB8, LPAR1, HCST, ADGRE2, MAGEA10, CCDC8, TRIM36, S100A11, GDF3, GJA4, LDHAL6B, CCDC159, GPRIN3, FTL, TTC12, TPH2, PLP2, COL5A1, OR1D2, YIPF5, KRT77, LACC1, PLXND1,
PYGL, PLS3, JOSD2, GPR84, NMNAT3, SLC47A1, RNF130, MAGEA9, NAMPT, SERPING1, CCDC30, RNF144B, GPR37, ENPEP, MSN, NME2, PCBD1, SPI1, REL, EHD4, HFE, PSMB9, MAN2A1, BMAL2, CAVIN3,
ELAVL1, G0S2, HAVCR2, PGLYRP2, FAR2, CFHR3, UPP1, HELB, PSG6, TXK, CD37, HACL2, SOD3, TMSB4X, ZNF665, MNDA, CXCL16, ADAMTS18, PNP, KBTBD8, TMEM69, LAMA3, KRTAP11-1, ABO, RAB7A,
SVIL, NEU3, PLBD1, ADAMTS1, ATP6V0B, TYMP, SPCS3, MPP1, GBP3, OR5A1, POLD4, TSHZ2, ANKMY2, CAPG, OSTF1, C1QTNF6, SPAG17, GMPPB, LAIR2, STXBP2, CTSL, TNFRSF11A, CPEB2, TM4SF1, LGALS3,
CFC1B, BACE2, EPHA2, GBP2, THG1L, TPM4, RIOK3, ATOH1, AP3S1, OSTC, AMPD3, SP100, RAB11FIP1, IL2RA, GLIPR1, CHI3L1, LCP1, PYHIN1, LLPH, LGALS9, LAIR1, PPP4R2, SLC66A3, S100A10, LILRA4,
S100A6, NKX6-2, GNG12, DCTD, LDHA, KMO, PGK2, CEBPD, IL15RA, IRF1, CDCP1, ARRDC2, SIRPD, DTNBP1, NABP2, FLNC, AK2, KRTAP13-2, COL18A1, MYL12A, HAMP, OSBPL10, SWAP70, LITAF, NMRAL1,
GRB10, SYTL2, FERMT3, FUOM, LILRB2, MEP1A, FRMD4B, SYT10, COX17, CD93, TMSB10, MVP, SLC28A3, TBC1D8B, SH2B3, CAVIN1, GASK1B, MAN1A1, APOL1, SIGLEC24P, CDC42EP5, PTX3, TNFRSF14, KCNE1, ACSS3,
ITGA1, KLF11, HEBP1, KRTAP4-6, PIWIL4, ZNF395, PLA2G7, H2AC8, TVP23B, LGMN, ZEB2, NME1-NME2, LPP, INIP, RASSF5, SLC25A45, STEAP1, S100A8, HTATIP2, FBXL13, ATP1A1, CPD, LGALS8, CLDN11, FBXO6,
FES, KRT15, ACKR5, RNASE1, ZDHHC13, ARPC1B, PAX1, KRTAP1-1, SH3TC1, IDO1, STEAP1B, FLT1, KRTAP1-3, TRPM6, PSG8, CR2, LILRA6, NEMP2, SLAMF8, SP140, PLEKHF1, THEMIS2, STAT6, IFI30, USO1,
DEF6, SOD2, MSR1, SLC6A18, TIFA, CPPED1, ADGRE5, RAC2, TTLL7, MYO1E, S100A9, FAM162B, H2AC4, GREM1, ANXA4, SNTN, TGFBR2, NOS3, ITGB1, KRTAP1-5, BCAS1, ARHGAP15, IFNGR2, MYRF, KDELR3,
GJD3, RTL4, F2RL1, GALT, PDGFA, KCNK6, IL4R, SLC2A5, OR4D11, NIPAL3, EVA1C, SLC25A24, RBMS1, PTPN13, LILRA2, KRTAP4-12, SLC47A2, LIG4, MAGEA8, RGS18, LILRA5, TMCC3, RBM47, IL1RAP, MGST2,
TSPAN2, PJA2, TAS1R2, LPAR6, MGAT4A, JCHAIN, PPID, CHL1, TRAF3, CHRND, GPR155, ARHGAP9, PRSS23, PICALM, MYO1G, ARL4A, PSG3, EIF4E, SOCS3, MLKL, SAT1, ANXA5, IRAK2, LATS2, EVI2B,
NMI, ERICH6, FABP5, CCDC69, RAB21, TSPAN31, KRTAP4-11, PLSCR1, HCK, HSPB1, TYROBP, TRIM58, IFITM3, POGLUT3, CRISPLD2, ZNF160, CD163, ACMSD, BIRC3, PTPRC, SPIB, BDKRB2, PLOD3, KLHL10, LY75-CD302,
DENND2D, DOCK1, OR10J5, ACAA2, PARP12, SIGLEC14, CFC1, FBXO17, CD53, EHBP1L1, CAV2, GTF2H3, SNX24, RAP1BL, SLC31A2, OSMR, PDLIM4, PPP1R14A, BNIP1, SMIM10L1, TNFAIP6, PPDPF, EPS8, VKORC1L1, LTBR,
FILIP1, CHSY3, PRPS2, DSG2, TMEM176A, TNFRSF1A, LRRC25, CHRNA6, SERPINA1, GCH1, MCUB, KRTAP19-1, EXD1, PMAIP1, TEAD3, STARD5, PLAT, PHLDB2, SEMA3F, ALPK1, GSDMA, PABPC4, PRELID2, ADAM12, CFHR4,
SERPINB6, NCKAP1L, FPR1, TPPP3, OPN3, OR1D4, NKX2-3, RAB39A, SULT2B1, CCDC148, ARHGDIB, CEP112, SIGLECL1, HLA-DQB2, SEC24D, SPPL2A, GP9, LY75, NME5, SIGLEC1, ADPRH, IL1RN, LGALS9B, PPCS, MATN4,
CLMN, GNA15, DUSP22, SERPINF1, B3GNT5, TMEM156, TSPO, RAP1B, INF2, KRT80, ST8SIA4, TAGLN2, WHRN, CTSB, GALNT3, ETV2, SLC17A2, SHFL, PPP1R3B, LYN, ISG20, EFNA2, POLR1F, PTGER4, COTL1,
KLK6, TNFSF8, LCP2, LILRB5, SAMSN1, SLC16A3, ALOX5AP, APOL2, COBL, SPATS2L, MYLIP, LDLRAP1, CXCL10, CXCL11, MT2A, FER, ROS1, EMP2, SPATA4, CCL2, OR8D4, LRRIQ3, PACSIN3, OR6C74, KEL,
RINL, FAM221A, CR1L, PPFIBP1, NME2P1, FAM241A, PLPP2, CD82, OSCAR, FBP1, MDM2, IRF7, S1PR3, CLDN23, ANPEP, PMP22, CSRP1, HMOX1, CEACAM6, HLA-DQB1, PCDHGA7, C1RL, FHL5, DAGLB, KRT78,
MYH9, CNDP2, DOCK5, PSORS1C2, CREG1, CEACAM5, RUBCNL, PDLIM7, RAB20, CASP4, LDHAL6A, LOX, GLRX, SGK1, EMB, CNDP1, CTBS, TRIP10, HMGCS2, SYPL1, TRPM4, TMEM106A, VAMP8, FAM114A1, PRR16,
C5AR1, NDRG1, SLC22A15, MBL2, ENAM, CD68, INSC, ITIH2, KRTAP13-4, MAGEA6, TUBB6, EVA1B, PXN, PXDC1, PLAAT1, MBP, MYOF, FUT4, RBKS, STAT5A, KCNE3, S100A13, STPG1, OASL, DPPA5,
HELZ2, MAGEA3, SRGN, CASP5, SKIL, ATF7IP2, PTPRU, SHKBP1, DYSF, FTH1, ULK4, TPM2, CD14, MAGEA11, SPP1, RPL39L, AGTRAP, CD248, CEACAM1, IL18BP, MYL12B, COPB2, KCNK13, CYBA, CD9,
GPR132, PSG4, ITIH1, NFATC1, TMEM176B, PRSS21, CFAP97D1, SMCO4, SH3BGRL3, KRTAP15-1, LDAF1, AHR, MRPL51, BNC2, OR7A17, CR1, LAPTM5, LILRA1, LRRFIP1, ANXA11, ACSL1, P3H2, MAPK13, ASGR2, SIGLEC5,
ATF3, PSG7, RGS14, C1GALT1, TATDN2, VWA1, ST14, FAM50B, EXOC3L2, GLCE, SSH3, TNFAIP8, SPATA6, ELOVL6, PRKCD, BCL7B
